striated muscle cell differentiation
Mus musculus, miEAA, miRPathDB GO Biological process mature

microRNAs (2):
- mmu-miR-142a-5p
- mmu-miR-2861
